MAFB (Homo sapiens): relations recorded in curated interaction databases

MAFB interacts with ACAD11 (BioGRID) [PMID 31822558]; ADO (BioGRID) [PMID 31822558]; AHCYL1 (BioGRID) [PMID 31822558]; ANKRD17 (BioGRID) [PMID 31822558]; ARIH1 (BioGRID) [PMID 31822558]; ATAD3A (BioGRID) [PMID 31822558]; ATF3 (IntAct) [PMID 20102225]; ATF4 (IntAct/BioGRID) [PMID 23661758]; BACH1 (BIND/IntAct/BioGRID) [PMID 12805554, 20102225, 23661758, 33961781]; BACH2 (BIND/BioGRID) [PMID 12805554, 33961781]; BRIX1 (BioGRID) [PMID 31822558]; BYSL (BioGRID) [PMID 31822558]; C1orf35 (BioGRID) [PMID 31822558]; C7orf50 (BioGRID) [PMID 31822558]; C8orf33 (BioGRID) [PMID 31822558]; CBX3 (BioGRID) [PMID 31822558]; CCDC86 (BioGRID) [PMID 31822558]; CDC5L (BioGRID) [PMID 31822558]; CDKN2A (BioGRID) [PMID 31822558]; CHTOP (BioGRID) [PMID 31822558]; CIRBP (BioGRID) [PMID 31822558]; CMSS1 (BioGRID) [PMID 31822558]; COPS2 (BioGRID) [PMID 31822558]; COPS3 (BioGRID) [PMID 31822558]; COPS4 (BioGRID) [PMID 31822558].
MAFB interacts with COPS5 (BioGRID) [PMID 31822558]; COPS6 (BioGRID) [PMID 31822558]; COPS8 (BioGRID) [PMID 31822558]; CREBBP (IntAct) [PMID 20581830]; CSDE1 (BioGRID) [PMID 31822558]; CSNK2A1 (BioGRID) [PMID 31822558]; DAP3 (BioGRID) [PMID 31822558]; DDB1 (IntAct/BioGRID) [PMID 20211142, 31822558]; DDX18 (BioGRID) [PMID 31822558]; DDX24 (BioGRID) [PMID 31822558]; DDX50 (BioGRID) [PMID 31822558]; DDX55 (BioGRID) [PMID 31822558]; DHX30 (BioGRID) [PMID 31822558]; DHX36 (BioGRID) [PMID 31822558]; DHX37 (BioGRID) [PMID 31822558]; DHX40 (BioGRID) [PMID 31822558]; DHX57 (BioGRID) [PMID 31822558]; DHX9 (BioGRID) [PMID 31822558]; DIMT1 (BioGRID) [PMID 31822558]; DKC1 (BioGRID) [PMID 31822558]; DLG1 (BioGRID) [PMID 31822558]; EBNA1BP2 (BioGRID) [PMID 31822558]; EIF2S1 (BioGRID) [PMID 31822558]; ERBIN (BioGRID) [PMID 33961781]; FAU (BioGRID) [PMID 31822558].
MAFB interacts with FOS (BIND/IntAct/BioGRID) [PMID 12805554, 20102225, 23661758]; FOSB (BIND) [PMID 12805554]; FOSL1 (BIND/BioGRID) [PMID 12805554, 23661758]; FOSL2 (BIND/IntAct) [PMID 12805554, 20102225]; FXR1 (BioGRID) [PMID 31822558]; FXR2 (BioGRID) [PMID 31822558]; GINS3 (BioGRID) [PMID 31822558]; GLYR1 (BioGRID) [PMID 31822558]; GNL2 (BioGRID) [PMID 31822558]; GNL3 (BioGRID) [PMID 31822558]; GPS1 (BioGRID) [PMID 31822558]; GRWD1 (BioGRID) [PMID 31822558]; GSPT1 (BioGRID) [PMID 31822558]; GTPBP4 (BioGRID) [PMID 31822558]; H1-0 (BioGRID) [PMID 31822558]; HMGA1 (BioGRID) [PMID 31822558]; HMGA2 (BioGRID) [PMID 31822558]; HNRNPDL (BioGRID) [PMID 31822558]; HNRNPUL1 (BioGRID) [PMID 31822558]; HOXD12 (BioGRID) [PMID 11036080]; HP1BP3 (BioGRID) [PMID 31822558]; HUWE1 (BioGRID) [PMID 31822558]; IGF2BP2 (BioGRID) [PMID 31822558]; IKBKE (IntAct/BioGRID) [PMID 20581830]; IMPDH1 (BioGRID) [PMID 31822558].
MAFB interacts with IRF3 (IntAct/BioGRID) [PMID 20581830]; IRF7 (IntAct/BioGRID) [PMID 20581830]; ISL1 (BioGRID) [PMID 26180087]; JUN (HPRD) [PMID 12798298]; KAT2B (BioGRID) [PMID 26180087]; KCTD12 (BioGRID) [PMID 31822558]; KCTD5 (BioGRID) [PMID 31822558]; KDM6A (BioGRID) [PMID 26180087]; KNOP1 (BioGRID) [PMID 31822558]; KPNA2 (BioGRID) [PMID 31822558]; KRI1 (BioGRID) [PMID 31822558]; KRR1 (BioGRID) [PMID 31822558]; KRTAP4-2 (IntAct/BioGRID) [PMID 32296183]; LARP1 (BioGRID) [PMID 31822558]; LARP7 (BioGRID) [PMID 31822558]; LIN28B (BioGRID) [PMID 31822558]; LIN7C (BioGRID) [PMID 31822558]; LRPPRC (BioGRID) [PMID 31822558]; LRRC1 (BioGRID) [PMID 31822558]; LSG1 (BioGRID) [PMID 31822558]; LTV1 (BioGRID) [PMID 31822558]; LUC7L3 (BioGRID) [PMID 31822558]; LYAR (BioGRID) [PMID 31822558]; MAF (BIND/IntAct/BioGRID) [PMID 12805554, 20102225, 23661758]; MAPK1 (BioGRID) [PMID 31822558].
MAFB interacts with MORF4L2 (BioGRID) [PMID 31822558]; MPDZ (BioGRID) [PMID 31822558]; MPP7 (BioGRID) [PMID 31822558]; MRM3 (BioGRID) [PMID 31822558]; MRPL11 (BioGRID) [PMID 31822558]; MRPL15 (BioGRID) [PMID 31822558]; MRPL39 (BioGRID) [PMID 31822558]; MRPL41 (BioGRID) [PMID 31822558]; MRPL46 (BioGRID) [PMID 31822558]; MRPL47 (BioGRID) [PMID 31822558]; MRPL55 (BioGRID) [PMID 31822558]; MRPS10 (BioGRID) [PMID 31822558]; MRPS11 (BioGRID) [PMID 31822558]; MRPS15 (BioGRID) [PMID 31822558]; MRPS17 (BioGRID) [PMID 31822558]; MRPS18B (BioGRID) [PMID 31822558]; MRPS2 (BioGRID) [PMID 31822558]; MRPS21 (BioGRID) [PMID 31822558]; MRPS22 (BioGRID) [PMID 31822558]; MRPS23 (BioGRID) [PMID 31822558]; MRPS24 (BioGRID) [PMID 31822558]; MRPS25 (BioGRID) [PMID 31822558]; MRPS26 (BioGRID) [PMID 31822558]; MRPS27 (BioGRID) [PMID 31822558]; MRPS28 (BioGRID) [PMID 31822558].
MAFB interacts with MRPS31 (BioGRID) [PMID 31822558]; MRPS34 (BioGRID) [PMID 31822558]; MRPS35 (BioGRID) [PMID 31822558]; MRPS5 (BioGRID) [PMID 31822558]; MRPS6 (BioGRID) [PMID 31822558]; MRPS7 (BioGRID) [PMID 31822558]; MRPS9 (BioGRID) [PMID 31822558]; MSI1 (BioGRID) [PMID 31822558]; MSI2 (BioGRID) [PMID 31822558]; MYBBP1A (BioGRID) [PMID 31822558]; NAT10 (BioGRID) [PMID 31822558]; NCBP1 (BioGRID) [PMID 31822558]; NCOA6 (BioGRID) [PMID 26180087]; NFE2L1 (BIND/IntAct) [PMID 12805554, 20102225]; NFX1 (BioGRID) [PMID 31059266]; NHP2 (BioGRID) [PMID 31822558]; NIFK (BioGRID) [PMID 31822558]; NKRF (BioGRID) [PMID 31822558]; NOP10 (BioGRID) [PMID 31822558]; NOP16 (BioGRID) [PMID 31822558]; NOP56 (BioGRID) [PMID 31822558]; NOP58 (BioGRID) [PMID 31822558]; NUSAP1 (BioGRID) [PMID 31822558]; OLA1 (BioGRID) [PMID 31822558]; PALS1 (BioGRID) [PMID 31822558].
MAFB interacts with PAX6 (BioGRID) [PMID 26180087]; PDCD11 (BioGRID) [PMID 31822558]; PDCD2L (BioGRID) [PMID 31822558]; PES1 (BioGRID) [PMID 31822558]; PIP4K2A (BioGRID) [PMID 31822558]; PIP4K2B (BioGRID) [PMID 31822558]; PIP4K2C (BioGRID) [PMID 31822558]; POP1 (BioGRID) [PMID 31822558]; PPAN (BioGRID) [PMID 31822558]; PPM1G (BioGRID) [PMID 31822558]; PPP2R1A (BioGRID) [PMID 31822558]; PPP2R2A (BioGRID) [PMID 31822558]; PRC1 (BioGRID) [PMID 31822558]; PRKCI (BioGRID) [PMID 31822558]; PRPF3 (BioGRID) [PMID 31822558]; PRPF4 (BioGRID) [PMID 31822558]; PSMA1 (BioGRID) [PMID 31822558]; PSMA7 (BioGRID) [PMID 31822558]; PSME3 (BioGRID) [PMID 31822558]; PTCD3 (BioGRID) [PMID 31822558]; PURA (BioGRID) [PMID 31822558]; PYM1 (BioGRID) [PMID 31822558]; RAD18 (BioGRID) [PMID 31822558]; RAE1 (BioGRID) [PMID 31822558]; RBBP5 (BioGRID) [PMID 26180087].
MAFB interacts with RBM14 (BioGRID) [PMID 31822558]; RBM34 (BioGRID) [PMID 31822558]; RBM39 (BioGRID) [PMID 31822558]; RBM42 (BioGRID) [PMID 31822558]; RBMS1 (BioGRID) [PMID 31822558]; RFC1 (BioGRID) [PMID 31822558]; RFC2 (BioGRID) [PMID 31822558]; RFC3 (BioGRID) [PMID 31822558]; RFC4 (BioGRID) [PMID 31822558]; RFC5 (BioGRID) [PMID 31822558]; RIGI (BioGRID) [PMID 32513696]; RPL15 (BioGRID) [PMID 31822558]; RPL17 (BioGRID) [PMID 31822558]; RPL18 (BioGRID) [PMID 31822558]; RPL35A (BioGRID) [PMID 31822558]; RPL36A (BioGRID) [PMID 31822558]; RPL36AL (BioGRID) [PMID 31822558]; RPL4 (BioGRID) [PMID 31822558]; RPL7 (BioGRID) [PMID 31822558]; RPL7L1 (BioGRID) [PMID 31822558]; RPL9 (BioGRID) [PMID 31822558]; RPL9P7 (BioGRID) [PMID 31822558]; RPL9P8 (BioGRID) [PMID 31822558]; RPS21 (BioGRID) [PMID 31822558]; RPS28 (BioGRID) [PMID 31822558].
MAFB interacts with RPSA (BioGRID) [PMID 31822558]; RRP1 (BioGRID) [PMID 31822558]; RRP12 (BioGRID) [PMID 31822558]; RRP15 (BioGRID) [PMID 31822558]; RRP1B (BioGRID) [PMID 31822558]; RSL1D1 (BioGRID) [PMID 31822558]; RTCA (BioGRID) [PMID 31822558]; SART3 (BioGRID) [PMID 31822558]; SF3B4 (BioGRID) [PMID 31822558]; SIRT1 (BioGRID) [PMID 31822558]; SLC25A11 (BioGRID) [PMID 31822558]; SLC25A6 (BioGRID) [PMID 31822558]; SLIRP (BioGRID) [PMID 31822558]; SLX9 (BioGRID) [PMID 31822558]; SMARCA5 (BioGRID) [PMID 31822558]; SNRPA (BioGRID) [PMID 31822558]; SNRPB2 (BioGRID) [PMID 31822558]; SNRPF (BioGRID) [PMID 31822558]; SNU13 (BioGRID) [PMID 31822558]; SP100 (IntAct/BioGRID) [PMID 24981860]; SRPK1 (BioGRID) [PMID 31822558]; SRRM1 (BioGRID) [PMID 31822558]; SRSF2 (BioGRID) [PMID 31822558]; SRSF4 (BioGRID) [PMID 31822558]; SRSF5 (BioGRID) [PMID 31822558].
MAFB interacts with SRSF9 (BioGRID) [PMID 31822558]; STAT3 (IntAct) [PMID 24472656]; STAU1 (BioGRID) [PMID 31822558]; STRBP (BioGRID) [PMID 31822558]; TFAM (BioGRID) [PMID 31822558]; TIPRL (BioGRID) [PMID 31822558]; TMA16 (BioGRID) [PMID 31822558]; TMED8 (BioGRID) [PMID 33961781]; TOP1 (BioGRID) [PMID 31822558]; TRMT112 (BioGRID) [PMID 31822558]; TSR1 (BioGRID) [PMID 31822558]; UBE2O (BioGRID) [PMID 31822558]; UPF3B (BioGRID) [PMID 31822558]; USP5 (BioGRID) [PMID 28933784]; USP7 (BioGRID) [PMID 31822558]; USP9X (BioGRID) [PMID 31822558]; XRN2 (BioGRID) [PMID 31822558]; YTHDC2 (BioGRID) [PMID 31822558]; YTHDF2 (BioGRID) [PMID 31822558]; YWHAG (BioGRID) [PMID 31822558]; ZC3H8 (BioGRID) [PMID 31822558]; ZC3HAV1 (BioGRID) [PMID 31822558]; ZCRB1 (BioGRID) [PMID 31822558]; ZDHHC2 (IntAct/BioGRID) [PMID 20211142]; ZFP64 (IntAct/BioGRID) [PMID 20211142].
MAFB interacts with ZFR (BioGRID) [PMID 31822558]; ZWINT (IntAct/BioGRID) [PMID 21988832].
MAFB is in a complex with ATF4 (IntAct) [PMID 14681455, 23661758, 28186491, 28566324]; BACH1 (IntAct) [PMID 14681455, 23661758, 28186491, 33809182, 33897412]; BACH2 (IntAct) [PMID 14681455, 23661758, 27052415, 28186491].